Organism: Mus musculus
Source: MSigDB 2026.2.Mm, Mammalian Phenotype Ontology

Members (11):
- Vax2 (ventral anterior homeobox 2)
- Nmnat2 (nicotinamide nucleotide adenylyltransferase 2)
- Scrib (scribbled planar cell polarity)
- Elp1 (elongator complex protein 1)
- Pax2 (paired box 2)
- Ephb1 (Eph receptor B1)
- Gap43 (growth associated protein 43)
- Gpr143 (G protein-coupled receptor 143)
- Vax1 (ventral anterior homeobox 1)
- Dcc (DCC netrin 1 receptor)
- Pou4f2 (POU domain, class 4, transcription factor 2)

Set: MP_ABNORMAL_OPTIC_NERVE_INNERVATION
misprojection or aberrant target finding of the second cranial nerve which is responsible for conveying visual information from the retina to the brain
Exact source: MP:0001332
